Organism: Homo sapiens
Source: Enrichr library ENCODE TF ChIP-seq 2015
Set type: target genes near binding peaks of a transcription factor in ChIP experiments
Resource: http://genome.ucsc.edu/ENCODE/downloads.html

Genes (2000):
AAAS, AAGAB, AARD, AARS2, ABCA11P, ABCA5, ABHD13, ABHD8, ABLIM3, ABR, ABRACL, ABRAXAS2, ABTB2, ABTB3, ACAD10, ACAD9, ACBD6, ACBD7, ACOX1, ACP2, ACP5, ACTR2, ACYP1, ADAM28, ADAMTS6,
ADAMTSL1, ADARB2, ADAT2, ADCK5, ADCY8, ADCYAP1, ADGRG6, ADGRL4, ADIPOR2, ADM5, ADORA2A-AS1, ADORA2B, ADPRH, ADPRM, AFAP1L1, AFG1L, AFG2B, AGPAT4, AGPS, AHCYL1, AHI1, AIMP2, AKIP1, ALG3, ALG5,
ALG6, ALG8, ALKAL1, ALOX15, ALX4, AMDHD2, AMER2, AMN1, AMOTL1, ANAPC1, ANAPC10, ANK1, ANKRA2, ANKRD1, ANKRD13C-DT, ANKRD2, ANKRD31, ANKRD34B, ANKRD37, ANKRD40, ANKRD50, ANO3, ANO6, ANOS1, ANP32E,
ANTKMT, ANXA11, ANXA2P2, ANXA2R, ANXA6, AOPEP, AOX1, AP1G1, AP1S3, AP3B2, AP5M1, AP5Z1, APEX1, API5, APIP, APPBP2, AQP3, AQR, ARAP2, ARF6, ARFGEF1, ARFGEF2, ARFIP1, ARFIP2, ARHGAP5-AS1,
ARHGAP8, ARID4A, ARID5B, ARL11, ARL13B, ARL8B, ARMC10, ARMC3, ARMH4, ARPC1A, ARPC3, ARSI, ARSK, ART5, ARV1, ASB16, ASB7, ASTE1, ATAD1, ATAD2, ATAD5, ATF2, ATF6B, ATG4A, ATG5,
ATIC, ATN1, ATP1B2, ATP2A1, ATP5F1A, ATP5F1B, ATP5F1D, ATP5MC3, ATP5MG, ATP5MJ, ATP5PO, ATP6V0D1, ATP6V0E1, ATP6V1C1, ATP6V1F, ATP6V1G1, ATP6V1H, ATP8B1, ATP9B, ATXN7L1, AXL, AZGP1, B2M, B3GALNT1, B9D1,
BAG4, BAGE, BATF2, BBS1, BBS4, BBS5, BBX, BCAP29, BCL2L13, BEX3, BIRC2, BIRC3, BLM, BMP3, BMPER, BNIP2, BOD1L1, BOLA1, BRAP, BRCA1, BRF2, BRI3BP, BSCL2, BTBD10, BTBD9,
BTF3, BTG1, BUD13, BUD23, C10orf88, C11orf52, C11orf65, C17orf75, C18ORF21, C19orf53, C1D, C1QL2, C2CD4B, C2CD5, C2orf15, C2orf42, C3orf52, C3orf62, C5orf15, C5orf22, C6orf132, C6orf141, C6orf89, C7orf25, C9orf72,
CA8, CAAP1, CABCOCO1, CABIN1, CAD, CADM1, CAGE1, CALCRL, CALD1, CAMK2D, CANX, CAP2, CAPN1, CAPNS1, CARD19, CARD8, CARNMT1, CASP8AP2, CAVIN1, CBY1, CC2D1B, CC2D2A, CCAR1, CCAR2, CCDC121,
CCDC126, CCDC138, CCDC15, CCDC157, CCDC178, CCDC184, CCDC32, CCDC57, CCDC7, CCDC82, CCNB1, CCNC, CCNI, CCNT2, CCPG1, CCT4, CD109, CD24, CDC23, CDC37L1, CDC42, CDC73, CDCP1, CDH1, CDH10,
CDH2, CDH6, CDIN1, CDK1, CDK14, CDK19, CDK4, CDK5RAP1, CDK7, CDKAL1, CDV3, CDX2, CEBPD, CEBPZ, CECR3, CENPA, CENPE, CENPF, CENPH, CENPQ, CENPV, CEP135, CEP162, CEP170, CEP43,
CEP97, CERS5, CES3, CFAP298, CFAP299, CFAP95, CFL1, CFL1P1, CGGBP1, CGRRF1, CHCHD1, CHMP4C, CHRDL1, CHRNA7, CHST11, CIDEA, CILK1, CIP2A, CIRSR, CISD1, CIT, CKAP2, CLASP1, CLCN4, CLCN6,
CLCN7, CLDN23, CLDN9, CLEC1A, CLINT1, CLNS1A, CLPSL2, CLTA, CLTB, CLTC, CMPK2, CMSS1, CMTM3, CMTR1, CNDP2, CNIH1, CNOT11, CNOT4, CNOT9, CNPY1, CNPY2, CNPY4, CNTNAP5, COA1, COA3,
COA4, COA6, COA7, COBLL1, COG2, COG3, COL5A2, COL6A4P1, COMMD2, COMMD8, COPB1, COPG1, COPS2, COPS3, COPS7B, COQ10B, COQ4, COQ5, COQ7, COQ8A, CORO7, CORO7-PAM16, COX11, COX15, COX16,
COX18, COX19, COX5B, COX7A2, COX7B, COX8A, CPEB2, CPNE1, CPNE9, CPSF2, CPSF3, CPT1C, CPVL, CR2, CRBN, CRCP, CREBL2, CREG1, CRLF3, CRLS1, CSNK1A1, CSTF1, CSTF2, CSTPP1, CTDSPL2,
CTNND1, CTPS1, CUEDC2, CUL2, CUL4A, CUL7, CUZD1, CXCR4, CXorf58, CYB561D1, CYB561D2, CYP1A1, CYP27B1, CYTH2, DAGLB, DAZAP2, DBF4, DCAF10, DCAF7, DCAKD, DCBLD2, DCDC1, DCHS2, DCLRE1B, DCP1B,
DCPH1, DCTN1, DCTN5, DCTN6, DCUN1D5, DDIT3, DDX20, DDX46, DDX50, DDX55, DDX59, DECR1, DEF6, DEPDC1, DERL1, DERL3, DET1, DGLUCY, DHFR, DHRS1, DHRS4, DHRS7B, DHX33, DHX57, DHX8,
DICER1-AS1, DIMT1, DIPK1A, DIS3, DISC1, DIXDC1, DKK1, DKK4, DLEU7, DLG5, DLX4, DMAC2, DMAP1, DMC1, DNA2, DNAH10, DNAH6, DNAJA1, DNAJB11, DNAJB12, DNAJB9, DNAJC10, DNAJC11, DNAJC16, DNAJC2,
DNAJC24, DNAJC6, DNAL1, DNM2, DNPH1, DNTTIP2, DOCK11, DOCK8, DOK5, DOLPP1, DORIP1, DPH6, DPP9, DPPA2, DPY19L4, DR1, DRAM2, DRD3, DRG1, DRG2, DROSHA, DUSP3, DVL2, DYM, DYNLT3,
DYRK1B, E2F5, E2F7, EARS2, EDEM3, EEF1AKMT2, EEF1B2, EEF2, EFCAB10, EFCAB7, EFHC1, EFR3A, EGF, EGLN3, EHD3, EI24, EID2, EIF1AD, EIF1B, EIF2B1, EIF2B2, EIF2B4, EIF2S1, EIF2S2, EIF2S3,
EIF3D, EIF3E, EIF3G, EIF3M, EIF4E2, EIF4EBP3, EIF5, ELAVL4, ELMOD2, ELOF1, ELOVL6, ELP3, EMB, EMBP1, EMC7, EME2, EML4, ENDOD1, ENKUR, ENO4, ENPP2, ENTPD3, EOLA1, EPHA3, EPHX4,
EPOR, EPRS1, EPSTI1, ERAP1, ERCC5, ERCC6, ERCC6L2, EREG, ERI1, ERLIN1, ERMN, ERO1B, ESD, ESR2, ESRP1, ESRP2, ESYT2, ETF1, EXD1, EXD2, EXOSC1, EXOSC10, EXOSC6, F2RL1, F5,
FABP7, FAF1, FAIM, FAM107A, FAM110C, FAM111A, FAM114A2, FAM120A2P, FAM13A, FAM162A, FAM218A, FAM227B, FAM50B, FAN1, FANCD2, FANCL, FASTKD1, FASTKD2, FBP1, FBXL13, FBXL19, FBXL19-AS1, FBXL3, FBXL9P, FBXO17,
FBXO21, FBXO34, FBXO38, FBXO4, FBXO6, FBXO9, FBXW2, FDX2, FGD4, FGF5, FITM2, FKBP15, FKBP3, FKBP9, FKTN, FLJ33065, FLJ40852, FLJ45983, FNBP4, FNDC11, FOXD1, FOXJ3, FOXO1, FOXP4, FOXRED2,
FPGT, FPGT-TNNI3K, FRA10AC1, FREM3, FRG1, FRG1BP, FRMPD4, FRS2, FRY, FSD1, FSTL5, FUCA1, FUS, FUT2, GABPB2, GADD45GIP1, GALK1, GALNT14, GALNT5, GAR1, GATA6, GATAD2A, GATD1, GBA1, GCH1,
GCM2, GCNT2, GDF15, GDPD1, GDPD2, GEM, GEMIN2, GEMIN5, GEMIN7, GET1, GFM1, GFM2, GGACT, GGCT, GHITM, GIN1, GINS1, GJA1, GLA, GLG1, GLOD4, GLRA1, GLRX3, GLRX5, GLT8D1,
GLT8D2, GLUL, GM2A, GMNN, GNA14, GNAI3, GNB1L, GNB5, GNG3, GNG5, GNL2, GOLGA1, GOLPH3L, GON7, GORAB, GPAM, GPATCH3, GPATCH4, GPD1L, GPR108, GPR180, GPR39, GPRASP1, GPRC5A, GPSM2,
GPX8, GRAMD1C, GRIA1, GRM3, GRPEL2, GSAP, GSN, GSS, GSTA4, GSTCD, GSTP1, GSX2, GTF2A1, GTF2E1, GTF2H1, GTF2H3, GTF3C3, GTPBP3, GTPBP4, GTSE1, GUCY1B1, GUSBP11, H2AC11, H2AJ, H2BC21,
H2BC5, H2BC8, H3-3B, H3C11, H3P6, H4C8, HAND2, HAT1, HAUS1, HBS1L, HCG11, HDAC1, HDAC6, HDAC8, HDDC3, HDGF, HDHD2, HEATR5A, HEATR5B, HECTD1, HECW2, HERPUD2, HEXB, HIGD1A, HIGD2B,
HIKESHI, HINT3, HLCS, HMGCLL1, HMGN4, HMOX1, HMX3, HNRNPA1L2, HNRNPH2, HNRNPUL1, HOMER1, HOOK3, HPS3, HS3ST3B1, HS6ST3, HSD17B11, HSP90AA1, HSPA5, HTR1B, HTR1E, HUS1, HYKK, IFI27L1, IFIH1, IFIT1,
IFIT5, IFT122, IFT38, IFT56, IFT70A, IGFBP5, IGFBP7, IGHMBP2, IKZF5, IL10RA, IL1RAPL2, IL4I1, IL4R, IMP4, ING3, INHBE, INIP, INO80B, INO80B-WBP1, INO80C, INPP5B, INSYN2A, INSYN2B, INTS10, INTS12,
INTS13, INTS15, INTS2, INTS5, INTU, INVS, IPO4, IPPK, IQCH, IRAG1-AS1, IRAK1BP1, IRAK3, IRAK4, IRF2BPL, IRF9, IRX3, ISCA1, ISG15, ISM1, ITPR1, JADE1, JADE2, JMJD6, JOSD2, JPX,
KANK3, KANSL3, KAT5, KAZALD1, KBTBD4, KCNH7, KCNIP4, KCNK1, KCTD16, KCTD21, KCTD5, KDM5B, KDR, KHDC4, KIAA0319, KIAA0513, KIAA1143, KIAA1217, KIF11, KIF15, KIF18B, KIFAP3, KLHL11, KLHL27, KPNA6,
KRI1, KRR1, KRTCAP2, KYAT3, L1TD1, LAMA2, LAMC1, LAMC2, LAMP1, LARP1, LARP4, LARP7, LARS1, LARS2, LAS1L, LATS2, LCA5, LCMT2, LCN10, LCTL, LENG8, LETMD1, LIAS, LIAT1, LIG4,
LIMK2, LINC00471, LINC00472, LINC01549, LINC01816, LMAN2, LMTK2, LNPK, LOC100128071, LOC100129518, LOC100129845, LOC100130581, LOC100130691, LOC100131067, LOC100270746, LOC100287015, LOC100288181, LOC100288428, LOC100288842, LOC100289511, LOC100302401, LOC100302650, LOC100379224, LOC100499227, LOC100505648,
LOC100505876, LOC100506866, LOC100506994, LOC100507043, LOC100507156, LOC100507266, LOC100507373, LOC100507401, LOC100507466, LOC100630918, LOC148189, LOC221442, LOC257396, LOC283392, LOC284023, LOC284385, LOC285375, LOC338758, LOC386758, LOC388796, LOC389705, LOC400891, LOC439949, LOC440288, LOC550643,
LOC641298, LOC643770, LOC643923, LOC645431, LOC645434, LOC646762, LOC646903, LOC646999, LOC652276, LOC727710, LOC728730, LOC729911, LOC729966, LOC730102, LONP2, LPAR3, LPAR4, LPCAT3, LRCH3, LRGUK, LRP10, LRR1, LRRC1, LRRC15, LRRC27,
LRRC28, LRRC34, LRRC4C, LRRC58, LRRC59, LRRFIP2, LRRIQ3, LSAMP, LSM11, LSM3, LSM4, LTA4H, LTN1, LUC7L, LUC7L3, LURAP1, LYSMD1, LYSMD3, LYSMD4, LZTS3, M6PR, MAGOHB, MAMDC2, MANSC1, MAP3K11,
MAP7, MAPDA, MAPK6, MAPK8IP3, MARCHF1, MARCHF5, MARCHF8, MARK2P9, MAT2A, MATN2, MATN3, MATR3, MBD2, MBTPS2, MC1R, MCAT, MCCC1, MCIDAS, MCOLN1, MCPH1, MCTS2, MDP1, MED12L, MED21, MED29,
MED31, MED4, MED8, MEIS1, MEST, METTL14, METTL21A, METTL24, MFAP1, MFAP3, MFF, MFSD11, MIB2, MICU3, MIEF1, MIEF2, MINAR1, MINDY1, MIR106B, MIR152, MIR1538, MIR184, MIR1915HG, MIR205HG, MIR208A,
MIR3175, MIR4522, MIR4647, MIR4754, MIR4792, MIR636, MIS18BP1, MISO1, MKI67, MLF1, MLH3, MMAA, MMP10, MMS22L, MMUT, MNAT1, MND1, MNMIP1, MOBP, MOCS2, MOGAT1, MON1A, MORN2, MORN5, MOSPD3,
MPI, MRNIP, MRPL16, MRPL19, MRPL21, MRPL30, MRPL37, MRPL40, MRPL42, MRPL44, MRPL9, MRPS31, MRPS35, MS4A3, MSH2, MSRB1, MTERF4, MTFP1, MTFR1L, MTG2, MTHFD2L, MTHFR, MTMR12, MTMR2, MTNR1B,
MTUS1, MTX2, MUS81, MX1, MXI1, MYOCD, MYOF, MYRIP, MYSM1, N4BP2, NAA20, NAA25, NAA38, NAAA, NAE1, NAF1, NAGA, NARS1, NAT9, NBEA, NBR2, NCAM1, NCOA2, NCOA3, NDFIP1,
NDUFA12, NDUFA9, NDUFAF1, NDUFAF4, NDUFAF7, NDUFB2, NDUFB6, NDUFS3, NDUFS7, NEAT1, NECAB1, NEDD1, NEK10, NELL1, NEMP2, NEU3, NEU4, NEURL2, NFE2L2, NFIA, NFS1, NFX1, NFXL1, NFYB, NHLRC2,
NIN, NINL, NIPAL1, NLGN4Y, NLRP14, NLRX1, NMD3, NME1, NME1-NME2, NME6, NMUR1, NNT, NOC3L, NOCT, NOD1, NOL12, NOL7, NOL8, NOLC1, NOP16, NOP2, NOTCH2NLA, NPC1, NPL, NPLOC4,
NQO1, NRAS, NRDC, NRDE2, NSA2, NSD1, NSL1, NSMCE2, NSMCE4A, NSRP1, NSUN5, NTAN1, NUAK2, NUCB1, NUDT13, NUDT15, NUDT5, NUFIP1, NUMA1, NUP107, NUP205, NUP35, NUP42, NUP43, NWD2,
NXPE3, NYAP1, OCIAD2, ODAD2, ODAD4, OGFRL1, OGT, OIP5-AS1, OLA1, OMA1, OPA1, OPCML, OSBPL8, OSCP1, OSTF1, OTUD6B, OTUD7B, OTULINL, OXTR, P4HA1, PAAF1, PABPC1L, PACC1, PACSIN3, PAFAH1B2,
PAG1, PAH, PAIP1, PAK2, PAK4, PALB2, PALM3, PAM, PAQR3, PARK7, PARL, PARP14, PARP15, PARPBP, PAX5, PCCA, PCCB, PCDH15, PCDHA12, PCDHB15, PCDHGB7, PCF11, PCGF6, PCID2, PCNX2,
PCNX4, PCSK5, PDCD6IP, PDCD7, PDE12, PDE1B, PDE6D, PDE7A, PDGFD, PDK2, PDSS2, PEAK3, PECR, PELI3, PEX3, PFAS, PGAP2, PGAP4, PGBD1, PGGT1B, PHAX, PHF21A, PIBF1, PIERCE2, PIGG,
PIGK, PIGL, PIGT, PIGY, PIH1D1, PIH1D2, PIK3R3, PIP5K1A, PITX3, PIWIL2, PKDREJ, PKN2, PLAA, PLBD2, PLEKHA8P1, PLEKHB1, PLEKHH2, PLEKHM3, PLIN5, PLOD1, PLOD3, PLPP5, PLS1, PMM2, PMS1,
PMS2, PMS2P3, PNKP, PNO1, PNPT1, POFUT3, POGLUT1, POLE2, POLE4, POLM, POLR2C, POLR2H, POLR2M, POLR3C, POLR3G, POLR3GL, POMP, POMT1, PON2, POP4, POP5, POR, POU2F1, PPA2, PPID,
PPM1E, PPM1H, PPM1K, PPME1, PPP1R14A, PPP1R9A, PPP2R3C, PPP2R5A, PPP2R5E, PPP4R3A, PPP6C, PRAF2, PRCC, PRDM1, PRDM13, PRDX4, PRH1-PRR4, PRICKLE1, PRIMA1, PRKAB2, PRORSD1P, PRPF18, PRPF19, PRPF31, PRPF6,
PRPF8, PRR14, PRR15, PRRG4, PRRT3, PRXL2A, PSMA6, PSMB5, PSMC1, PSMC3IP, PSMD10, PSMD14, PSMD2, PSMD3, PSMD4, PSMD6, PSME3, PSMG2, PSPC1, PSPH, PTCH2, PTGFR, PTGR1, PTGS2, PTPN1,
PUM3, PURB, PXDNL, PYDC1, PYM1, PYROXD1, PYROXD2, QPCTL, QPRT, QRICH1, QTRT1, RAB11A, RAB11FIP1, RAB18, RAB2B, RAB33B, RAB39B, RABGGTA, RABGGTB, RABIF, RAD18, RAD50, RAD51, RAD9A, RAD9B,
RAF1, RALYL, RAMAC, RANBP3, RARA, RARB, RARS1, RARS2, RASEF, RASGEF1B, RASSF6, RBAK, RBAK-RBAKDN, RBBP5, RBM12, RBM18, RBM28, RBM39, RBM4, RBM45, RBMXL1, RBPJ, RBSN, RCAN2, RCCD1,
RCHY1, REEP5, RELN, RERG, REXO4, RFTN2, RFWD3, RFXAP, RGS5, RHBDD1, RHBG, RHEBL1, RHOF, RIBC2, RIDA, RIF1, RIMKLB, RIPK2, RIPK3, RMND1, RND1, RND3, RNF10, RNF11, RNF125,
RNF130, RNF135, RNF141, RNF144B, RNF168, RNF41, RNF6, RNF7, RNGTT, RNMT, RNU4ATAC, RORB, RP9P, RPF2, RPL22L1, RPL28, RPL29, RPL30, RPL35, RPL35A, RPL36A, RPL36A-HNRNPH2, RPL37, RPL38, RPL5,
RPL9, RPP14, RPP25, RPP40, RPPH1, RPS10, RPS10-NUDT3, RPS19, RPS19BP1, RPS2, RPS24, RPS25, RPS26, RPS29, RPS3, RPS6KA2, RPS6KB1, RPS6KB2, RPS9, RPUSD2, RRM1, RRP1, RRP15, RSAD1, RSBN1,
RSL24D1, RSPH3, RSRC1, RSRC2, RSRP1, RTF1, RTN1, RTTN, RUVBL1, RWDD3, RXFP3, RXYLT1, SAE1, SAMHD1, SAMM50, SAP30, SAR1B, SASS6, SAXO5, SBDS, SCAF11, SCAI, SCARB1, SCFD1, SCNM1,
SCRN2, SCRN3, SDAD1, SDHAP3, SEC13, SEC14L1, SEC14L5, SEC23IP, SEC24A, SEC62, SECISBP2, SECISBP2L, SELENOP, SEMA4B, SEMA6D, SENP2, SEPTIN11, SEPTIN6, SERF2-C15ORF63, SERP2, SERPINA12, SETD9, SETDB1, SETDB2, SF3A3,
SF3B3, SF3B4, SF3B6, SFI1, SFRP5, SH3GL1, SHBG, SHISA2, SHPRH, SHROOM4, SIKE1, SIRT1, SIRT2, SKA3, SKAP2, SLC10A2, SLC16A13, SLC16A8, SLC17A5, SLC20A1, SLC25A19, SLC25A32, SLC25A33, SLC25A37, SLC25A4,
SLC25A51, SLC26A6, SLC2A13, SLC33A1, SLC35A2, SLC35A3, SLC35A5, SLC35D3, SLC35G1, SLC39A11, SLC39A6, SLC4A8, SLC60A2, SLC6A2, SLC7A11, SLC7A6, SLC8A3, SLF2, SLU7, SMAD5, SMARCC2, SMC2, SMDT1, SMG5, SMG8,
SMG9, SMIM12, SMIM13, SMO, SMPD3, SNAPC1, SNCA, SNF8, SNHG15, SNHG20, SNHG4, SNORA40, SNORD29, SNORD57, SNRNP27, SNRPB, SNRPD1, SNRPN, SNTA1, SNW1, SNX11, SNX15, SNX17, SNX19, SNX21,
SNX27, SNX3, SORCS2, SORL1, SOX2-OT, SPAG1, SPARC, SPAST, SPATA24, SPATA4, SPATA7, SPEF2, SPG11, SPMIP3, SPNS1, SPOCK2, SPON1, SPOP, SPRYD3, SPRYD4, SPSB4, SPTLC1, SQOR, SREBF2, SRFBP1,
SRP19, SRRD, SRSF10, SRSF3, SRSF9, SSBP1, ST20, ST6GAL2, ST6GALNAC3, ST7-AS1, STAM2, STARD7, STARD9, STEAP2, STEEP1, STIP1, STK10, STK32A, STK35, STK4, STOML1, STPG2, STRAP, STX18, STXBP4,
STYK1, SUGP1, SULT1C2, SUMF1, SUMF2, SUMO1, SUPT5H, SVOP, SWI5, SYCE2, SYK, SYNE2, SYNJ1, SYNPO2, SYNRG, SYS1-DBNDD2, SYT2, SYTL2, SZT2, TAB1, TAB3, TACO1, TADA3, TAF11, TAF12,
TAFA2, TASOR, TATDN3, TBC1D15, TBC1D19, TBC1D23, TBC1D31, TBC1D7, TBCCD1, TBXT, TCEA1, TCEANC2, TCF24, TCF3, TCF7L2, TCTA, TCTN3, TDRD3, TECPR2, TEFM, TEP1, TERB2, TERF1, TET1, TEX261,
TEX9, TFCP2, TFG, TGFA, TGFBI, TGS1, THADA, THAP1, THAP10, THAP2, THAP3, THAP5, THAP6, THAP9, THSD1P1, TIMM10B, TIMM17A, TIMM29, TIMM9, TIMP3, TIPE2, TLE4, TM7SF2, TM9SF2, TMC4,
TMC7, TMEM126A, TMEM135, TMEM138, TMEM150A, TMEM154, TMEM167A, TMEM167B, TMEM175, TMEM179B, TMEM208, TMEM222, TMEM223, TMEM232, TMEM243, TMEM25, TMEM39A, TMEM41A, TMEM42, TMEM53, TMEM79, TMEM91, TMSB15B, TMX1, TMX3,
TMX4, TNFAIP8L2-SCNM1, TNFRSF10B, TNFRSF8, TNKS2, TNRC6B, TOMM5, TOMM7, TOP3B, TPH2, TPST1, TPT1, TRAM1, TRAM1L1, TRAPPC12, TRAPPC2L, TRAPPC6B, TRIM21, TRIM23, TRIM59, TRIM9, TRIP4, TRMT11, TRMT112, TRMT1L,
TRMT6, TRMT61B, TRPC4AP, TRPC6, TRPC7, TRPM8, TRUB2, TSC22D4, TSEN34, TSG101, TSGA10IP, TSLIG3B, TSN, TSNAX, TSNAX-DISC1, TSPAN12, TSPAN31, TSPYL4, TSR2, TSSK3, TTC19, TTC21B, TTC23, TTC36, TTC5,
TTC7A, TTK, TTPA, TUBB2A, TUBE1, TUBG2, TUBGCP3, TUBGCP5, TUFT1, TUSC3, TUT1, TXLNG, TXLNGY, UBA2, UBA52, UBA6-DT, UBAC2-AS1, UBAP1, UBE2C, UBE2K, UBE2Q2, UBE2T, UBE2Z, UBE3D, UBL7,
UBR2, UBR7, UBXN1, UBXN2B, UBXN6, UCHL5, UCP1, UFSP2, UGT8, UPF3B, UPK3B, UQCC1, UQCC6, UQCRC1, USO1, USP15, USP16, USP2, USP30, USP31, USP36, USP38, USP4, USP45, USP53,
USPL1, UST, UTP11, UTP14A, UTP23, UTP25, UTP3, VAMP1, VAMP4, VAMP8, VCAM1, VCPIP1, VGLL4, VPS13C, VPS25, VPS29, VPS33A, VPS33B, VPS37B, VPS37D, VPS4B, VPS72, VRTN, VWA8, WASHC4,
WASHC5, WDFY3-AS2, WDR17, WDR31, WDR36, WDR41, WDR54, WDR59, WDR70, WDR89, WDR90, WDSUB1, WSCD2, WWP2, XKRX, XPO4, XRCC4, XRCC5, XRN2, XYLB, YIPF4, YIPF6, YME1L1, YPEL1, YPEL2,
YWHAZ, ZBED11, ZBTB11, ZBTB45, ZBTB8A, ZC3H13, ZC3H3, ZC3H8, ZC3HC1, ZCCHC12, ZCCHC17, ZCCHC8, ZCCHC9, ZCWPW1, ZDHHC17, ZDHHC21, ZER1, ZFAND2A, ZFAND4, ZFAT, ZFP42, ZFR2, ZFY, ZFYVE26, ZGRF1,
ZKSCAN5, ZKSCAN8, ZMPSTE24, ZMYM1, ZMYND10, ZMYND8, ZNF10, ZNF136, ZNF14, ZNF142, ZNF143, ZNF148, ZNF189, ZNF205, ZNF211, ZNF214, ZNF215, ZNF22, ZNF227, ZNF24, ZNF250, ZNF271P, ZNF273, ZNF274, ZNF282,
ZNF285, ZNF296, ZNF317, ZNF33B, ZNF35, ZNF350, ZNF354B, ZNF365, ZNF384, ZNF385D, ZNF398, ZNF408, ZNF41, ZNF410, ZNF415, ZNF416, ZNF425, ZNF43, ZNF432, ZNF442, ZNF460, ZNF483, ZNF491, ZNF493, ZNF497,
ZNF502, ZNF507, ZNF530, ZNF543, ZNF549, ZNF554, ZNF563, ZNF564, ZNF566, ZNF568, ZNF586, ZNF594, ZNF614, ZNF621, ZNF625, ZNF625-ZNF20, ZNF638, ZNF684, ZNF7, ZNF701, ZNF709, ZNF74, ZNF747, ZNF749, ZNF763,
ZNF764, ZNF780A, ZNF781, ZNF783, ZNF785, ZNF791, ZNF8, ZNF800, ZNF814, ZNF815P, ZNF823, ZNF826P, ZNF829, ZNF846, ZNHIT1, ZNHIT3, ZSCAN12, ZSCAN16, ZSCAN25, ZSCAN30, ZSCAN32, ZSCAN9, ZSWIM1, ZSWIM2, ZSWIM3

Set: CHD7 H1-hESC hg19
